GO term: intracellular chloride ion homeostasis
Species: Gallus gallus
Database: Gene Ontology annotations
Description: A homeostatic process involved in the maintenance of a steady state level of chloride ions within a cell.
Identifier: GO:0030644
Synonyms: cellular chloride ion homeostasis
Parent terms: is a intracellular monoatomic anion homeostasis; is a chloride ion homeostasis
Aspect: biological process
Evidence codes: IEA electronic annotation

Genes annotated directly: involved in, IEA (4):
- KCNQ1 (potassium voltage-gated channel subfamily Q member 1)
- SLC12A5 (solute carrier family 12 (potassium/chloride transporter), member 5)
- STK39 (serine/threonine kinase 39)
- WNK4 (WNK lysine deficient protein kinase 4)
